Organism: Homo sapiens
Source: Rat Genome Database disease ontology annotations
Evidence codes: EXP inferred from experiment; IAGP association of genotype and phenotype

Genes annotated directly (2):
- CRYBB2 (crystallin beta B2): EXP from CTD PMID:9158139
- CRYGD (crystallin gamma D): susceptibility, IAGP PMID:12676897

Disease: cataract 7
A cataract that has material basis in variation in the region 17q24.
Identifier: DOID:0110260
Synonyms: cataract 7, cerulean type; CCA1; cerulean cataract; congenital cataract, blue dot type 1; congenital cataract, cerulean type 1; CTRCT7
Parent terms: is a autosomal dominant disease; is a cataract
